# mantle cell lymphoma cell

Organism: Homo sapiens
Source: Harmonizome dataset TISSUES Text-mining Tissue Protein Expression Evidence Scores
Set type: tissue
Association: protein-tissue associations from automated text-mining of biomedical literature
Measurement: association by text-mining

Mantle cell lymphoma is one of the rarest of the non-Hodgkin's lymphomas, comprising about 6% of NHL cases. It is a subtype of B-cell lymphoma, due to CD5 positive antigen-naive pregerminal center B-cell within the mantle zone that surrounds normal germinal center follicles. (BRENDA Tissue and Enzyme Source Ontology, BTO_0004472)

Genes (163):
CCND1, ZNF280A, SOX11, JADE3, PIK3IP1, SOX12, SREK1, RGS13, MTOR, MOB3B, TBC1D9, PMAIP1, CD5, SETMAR, AKT1, HDGFL3, CADM1, PHLPP2, ATM, BTK, TP53, BCL2L1, CDK4, CD19, XPO1,
CASP3, CD74, BAX, ABCA6, MAP3K14, EIF4EBP1, ROR1, BCL2L11, DLEU2L, CDK9, BIK, CKS1B, CASP9, IGKV1D-42, ERAP2, MDM2, EIF4E, CD40, IGF2BP3, SEMG1, STAT3, CERS6, CCND2, LOXL3, SOX4,
IRF4, NGDN, SMC1A, HOXD8, PARP1, LOXL4, GDF1, CDK7, MLF1, CCND3, ANXA5, RCC1, GPX7, SKP1, CDKN1A, CD40LG, FAF1, ZNF804A, HDAC9, ATG3, BIRC3, MAP6, NEBL, H1-3, CDK6,
RXRG, CDKN2A, HNRNPL, IL21, AK5, PRKDC, MIR17, PTEN, PIK3CA, GDF7, BNIP3L, MIR96, NSD2, ARHGAP32, ATP5F1B, BACH2, TEAD2, DUSP5, IMPDH2, ALOX5, LYN, MDM4, IL22RA1, CDC37, PRMT5,
BRCA2, ING1, CENPF, KMT2B, CCNH, PIK3R1, NR2F1, CXCR5, ADSS2, FZD2, DVL2, ALDOC, HIC1, HRK, CDKN2C, UHRF1, BMI1, CNR1, EZH2, RPS6KB1, RING1, TNFSF10, WNT3, PIM2, PIGF,
XIAP, MTAP, SUZ12, CD38, SORL1, CXCL13, LOXL2, AICDA, GLIS2, CHEK2, SLC29A2, RB1, PRAME, MCM8, SP100, RRM2, PCDH8, RPS6, FOXC1, HMGB2, LOXL1, PRDM1, CD37, SULT2B1, RASGRP1,
ACVR1, NOTCH1, LTB, NHERF2, TNFRSF13C, DBN1, MKI67, HSP90AA1, FLOT1, ROBO1, AIFM1, UBR5, IGH
